Gene set: psmb5
Species: Homo sapiens
Database: Harmonizome dataset GeneRIF Biological Term Annotations
Description: proteasome (prosome, macropain) subunit, beta type, 5. The proteasome is a multicatalytic proteinase complex with a highly ordered ring-shaped 20S core structure. The core structure is composed of 4 rings of 28 non-identical subunits; 2 rings are composed of 7 alpha subunits and 2 rings are composed of 7 beta subunits. Proteasomes are distributed throughout eukaryotic cells at a high concentration and cleave peptides in an ATP/ubiquitin-dependent process in a non-lysosomal pathway. An essential function of a modified proteasome, the immunoproteasome, is the processing of class I MHC peptides. This gene encodes a member of the proteasome B-type family, also known as the T1B family, that is a 20S core beta subunit in the proteasome. This catalytic subunit is not present in the immunoproteasome and is replaced by catalytic subunit 3i (proteasome beta 8 subunit). Multiple transcript variants encoding different isoforms have been found for this gene. [provided by RefSeq, Jan 2009] (NCBI Entrez Gene Database, 5693)
Set type: biological term
Association: gene-biological term associations from literature-supported statements describing functions of genes
Measurement: association by literature curation

Genes (8):
- PSMB10 (proteasome 20S subunit beta 10)
- PSMB6 (proteasome 20S subunit beta 6)
- PSMD14 (proteasome 26S subunit, non-ATPase 14)
- PSMB9 (proteasome 20S subunit beta 9)
- PSMB5 (proteasome 20S subunit beta 5)
- PSMB8 (proteasome 20S subunit beta 8)
- CDK5 (cyclin dependent kinase 5)
- STAT3 (signal transducer and activator of transcription 3)
